# RNA polymerase II CTD heptapeptide repeat phosphatase activity

Organism: Canis lupus familiaris
Source: Gene Ontology annotations
Aspect: molecular function
Evidence codes: IBA biological aspect of ancestor; IEA electronic annotation

Catalysis of the reaction: RNA polymerase II large subunit CTD heptapeptide repeat--phospho-L-serine/threonine (consensus YSPTSPS) + H2O = RNA polymerase II large subunit + phosphate.

Genes annotated directly (5):
- A0A8I3NJH8: enables, IBA; IEA
- A0A8I3PB68: enables, IBA
- A0A8I3PWM5: enables, IBA; IEA
- CTDSP2 (CTD small phosphatase 2): enables, IEA; IBA
- RPAP2 (RNA polymerase II associated protein 2): enables, IEA; IBA

Genes annotated directly: enables, IEA (6):
- CTDP1 (CTD phosphatase subunit 1)
- CTDSP1 (CTD small phosphatase 1)
- CTDSPL2 (CTD small phosphatase like 2)
- RPRD1A (regulation of nuclear pre-mRNA domain containing 1A)
- RPRD1B (regulation of nuclear pre-mRNA domain containing 1B)
- SSU72 (SSU72 homolog, RNA polymerase II CTD phosphatase)

Further genes annotated to more specific terms (2):
- PPP1CA (protein phosphatase 1 catalytic subunit alpha)
- PPP2CA (protein phosphatase 2 catalytic subunit alpha)

Identifier: GO:0008420
Synonyms: CTD phosphatase activity; RNA polymerase II carboxy-terminal domain phosphatase activity
Parent terms: is a protein serine/threonine phosphatase activity; is a RNA polymerase II CTD heptapeptide repeat modifying activity
Child terms with annotated genes: RNA polymerase II CTD heptapeptide repeat S2 phosphatase activity (1); RNA polymerase II CTD heptapeptide repeat S5 phosphatase activity (2); RNA polymerase II CTD heptapeptide repeat S7 phosphatase activity (1)
